Organism: Saccharomyces cerevisiae
Source: YeastCyc, ConsensusPathDB

Genes (2):
- DYS1 (deoxyhypusine synthase)
- LIA1 (deoxyhypusine monooxygenase)

Pathway: hypusine biosynthesis
